# steroid dehydrogenase activity, acting on the CH-OH group of donors, NAD or NADP as acceptor

Organism: Mus musculus
Source: Gene Ontology annotations
Aspect: molecular function
Evidence codes: IDA direct assay; IEA electronic annotation; IMP mutant phenotype; ISO sequence orthology

Catalysis of an oxidation-reduction (redox) reaction in which a CH-OH group acts as a hydrogen or electron donor and reduces NAD+ or NADP, and in which one substrate is a sterol derivative.

Genes annotated directly (2):
- Akr1c14 (aldo-keto reductase family 1, member C14): enables, ISO (part of androgen biosynthetic process; occurs in cytosol) PMID:10803568
- Akr1c21 (aldo-keto reductase family 1, member C21): enables, IDA PMID:17034817; IDA PMID:17442338; IMP PMID:20124700

Genes annotated directly: enables, IEA (9):
Hsd3b1 Hsd3b2 Hsd3b3 Hsd3b4 Hsd3b5 Hsd3b6 Hsd3b9 Sdr42e1 Sdr42e2

Further genes annotated to more specific terms (40):
Akr1b10, Akr1b7, Akr1b8, Akr1c12, Akr1c13, Akr1c18, Akr1c19, Akr1c20, Akr1c6, Akr1cl, Akr1d1, Cbr3, Dhrs1, Dhrs11, Dhrs4, Dhrs7, Dhrs9, Hsd11b1, Hsd11b2, Hsd17b1, Hsd17b10, Hsd17b11, Hsd17b12, Hsd17b13, Hsd17b2,
Hsd17b3, Hsd17b4, Hsd17b6, Hsd17b7, Hsd17b8, Nsdhl, Rdh1, Rdh16, Rdh16f2, Rdh19, Rdh5, Rdh7, Rdh8, Rdh9, Srd5a2

Identifier: GO:0033764
Parent terms: is a steroid dehydrogenase activity; is a oxidoreductase activity, acting on the CH-OH group of donors, NAD or NADP as acceptor
Child terms with annotated genes: 3-beta-hydroxysteroid dehydrogenase [NAD(P)+]/C4-decarboxylase activity (1); 3-beta-hydroxysteroid 3-dehydrogenase (NADP+) activity (21); 3-beta-hydroxy-Delta5-steroid dehydrogenase (NAD+) activity (7); estradiol 17-beta-dehydrogenase [NAD(P)+] activity (25); cholate 7-alpha-dehydrogenase (NAD+) activity (1); 17-beta-hydroxysteroid dehydrogenase (NAD+) activity (17); 17-alpha,20-alpha-dihydroxypregn-4-en-3-one dehydrogenase [NAD(P)+] activity (3); 7-beta-hydroxysteroid dehydrogenase (NADP+) activity (2); androsterone dehydrogenase [NAD(P)+] activity (18); androstan-3-alpha,17-beta-diol dehydrogenase (NAD+) activity (10); estradiol 17-alpha-dehydrogenase [NAD(P)+] activity (1); 11-beta-hydroxysteroid dehydrogenase (NAD+) activity (1); 11-beta-hydroxysteroid dehydrogenase (NADP+) activity (1); 17-beta-hydroxysteroid dehydrogenase (NADP+) activity (20); chenodeoxycholate 7-alpha-dehydrogenase (NAD+) activity (1); isoursodeoxycholate 7-beta-dehydrogenase (NAD+) activity (1); ursodeoxycholate 7-beta-dehydrogenase (NAD+) activity (1); 3-alpha-hydroxysteroid 3-dehydrogenase [NAD(P)+] activity (12)
